Organism: Homo sapiens
Source: GTRD 20.06
Method: at least one ChIP-seq meta-cluster of the factor in the promoter, -1000 to +100 bp from the transcription start site

Bound genes (1016):
ABCA6, ABCD4, AC003092.1, AC005537.1, AC005696.1, AC005841.1, AC006449.6, AC006581.1, AC007610.2, AC007950.2, AC008507.2, AC009126.1, AC010761.2, AC011450.1, AC012073.1, AC022726.2, AC024267.3, AC034102.3, AC048341.2, AC064807.3, AC068196.1, AC079171.1, AC079305.1, AC084024.3, AC091271.1,
AC092944.1, AC093503.1, AC093916.1, AC099541.1, AC100791.2, AC103591.3, AC105105.1, AC106028.2, AC112219.2, AC135782.2, AC136475.5, AC136475.7, AC145285.3, AC245014.3, ACHE, ACOXL, ACOXL-AS1, ADAMTS13, ADAR, ADARB2, ADGRD1, ADGRG1, ADNP, AF213884.3, AFF3,
AGPAT3, AIM2, AKAP11, AKAP13, AKAP2, AKR1B15, AL050403.2, AL078612.1, AL121845.4, AL121944.1, AL136146.2, AL137802.2, AL158817.1, AL353708.3, AL355076.2, AL355297.3, AL356488.2, AL360012.1, AL365273.1, AL365434.1, AL392046.1, ALAS1, ALYREF, AMZ2P1, ANAPC11,
ANKRD33B, ANP32B, ANP32E, ANXA6, AP000757.2, AP000769.2, AP001160.2, AP001189.5, AP001469.3, AP002856.3, AP005120.1, AP1G1, AP1S3, AP4M1, APBB3, APLF, APOBEC3H, APOLD1, APOO, ARHGAP21, ARHGAP26, ARHGAP31, ARHGAP31-AS1, ARHGAP45, ARHGEF12,
ARHGEF2-AS2, ARID2, ARL2BP, ARL5B, ARSB, ASNS, ASTL, ASXL1, ATF4, ATF7IP, ATM, ATP2C1, ATP6V0A1, ATP6V0A2, ATXN1, ATXN1L, ATXN2L, B2M, B3GNT7, B4GALT6, BAIAP2, BAIAP2L1, BANK1, BATF3, BAZ1A-AS1,
BAZ1B, BBC3, BCL2, BCL6B, BCL9L, BHLHE40, BIRC3, BLK, BNIP1, BOD1L1, BRAF, BRD2, BRWD1, BTBD19, C12orf57, C16orf46, C20orf204, C2orf92, CAB39, CACNA1D, CALM1, CALM3, CARD8, CASP8, CASTOR3P,
CCDC107, CCDC57, CCDC77, CCDC88A, CCDC88B, CCDC88C, CCDC97, CCL15, CCL22, CCL5, CCNG2, CCNL1, CCR1, CCR7, CD226, CD36, CD37, CD48, CD55, CD58, CD69, CD70, CD72, CD83, CDC42SE1,
CDK12, CDKL3, CENPU, CEP128, CEP83, CEP83-DT, CERS4, CFAP20, CFAP298, CFAP298-TCP10L, CFAP69P1, CFAP73, CFLAR, CFLAR-AS1, CHD3, CLASP1, CLCN2, CLEC2D, CLTC, CLUH, CNR1, COA1, COL1A1, CORO7, COX7CP3,
CPPED1, CR2, CREB1, CREM, CRIP1, CRK, CRLF2, CTBP1, CTBP1-DT, CTNNB1, CTSZ, CUL3, CXorf58, CYB561, CYB561A3, CYBA, CYP1B1, CYP51A1, CYP51A1-AS1, CYREN, CYS1, DARS1, DBF4B, DCLRE1A, DDHD1,
DDHD1-DT, DDX31, DEDD, DENND3-AS1, DENND4B, DESI1, DHRS13, DIAPH1, DIAPH1-AS1, DNAJB4, DOCK2, DOK2, DOLK, DSCAML1, DUSP2, DUSP22, DVL2, EBI3, ECE1, EEIG2, EHBP1L1, ENO1, ENO3, ENSG00000159216, ENSG00000169093,
ENSG00000171570, ENSG00000188185, ENSG00000197943, ENSG00000203804, ENSG00000206828, ENSG00000214900, ENSG00000217801, ENSG00000217825, ENSG00000219487, ENSG00000223725, ENSG00000224157, ENSG00000224505, ENSG00000224647, ENSG00000225760, ENSG00000227036, ENSG00000229931, ENSG00000231102, ENSG00000231544, ENSG00000232117, ENSG00000233396, ENSG00000233626, ENSG00000234142, ENSG00000234174, ENSG00000235021, ENSG00000235088,
ENSG00000235151, ENSG00000235361, ENSG00000236008, ENSG00000236591, ENSG00000237298, ENSG00000237955, ENSG00000240180, ENSG00000240875, ENSG00000244573, ENSG00000244879, ENSG00000245059, ENSG00000245261, ENSG00000246889, ENSG00000248693, ENSG00000248884, ENSG00000249069, ENSG00000249673, ENSG00000251131, ENSG00000251301, ENSG00000253535, ENSG00000254732, ENSG00000254979, ENSG00000255198, ENSG00000255507, ENSG00000255513,
ENSG00000255568, ENSG00000255921, ENSG00000256128, ENSG00000256206, ENSG00000257341, ENSG00000258404, ENSG00000259003, ENSG00000259712, ENSG00000259763, ENSG00000259799, ENSG00000260031, ENSG00000260526, ENSG00000260778, ENSG00000260927, ENSG00000262810, ENSG00000263884, ENSG00000263934, ENSG00000267140, ENSG00000267385, ENSG00000267396, ENSG00000267484, ENSG00000267519, ENSG00000267532, ENSG00000268804, ENSG00000269181,
ENSG00000269243, ENSG00000269476, ENSG00000270269, ENSG00000272269, ENSG00000272752, ENSG00000273015, ENSG00000273155, ENSG00000273184, ENSG00000273345, ENSG00000275198, ENSG00000277782, ENSG00000278050, ENSG00000278144, ENSG00000279164, ENSG00000279250, ENSG00000279407, ENSG00000279587, ENSG00000279748, ENSG00000279775, ENSG00000279907, ENSG00000280194, ENSG00000280326, ENSG00000280530, ENSG00000282933, ENSG00000282988,
ENSG00000283233, EP300, EPB41L2, EPCIP-AS1, ERC2, ERCC6L2, ERCC6L2-AS1, FAM110A, FAM135A, FAM167A, FAT2, FBRS, FBXL5, FBXO31, FBXO36, FBXO48, FBXW11, FCER2, FCHO1, FKBP10, FMNL1, FNTA, FOSL1, FOXJ3, FOXP4,
FRA10AC1, FSCN1, FSD1L, FYN, G6PD, GABARAP, GABPB1, GABPB2, GARNL3, GATAD2A, GATAD2B, GCA, GEM, GEMIN6, GFI1B, GINM1, GNA15-DT, GNB2, GPBP1, GPD2, GPR132, GPR160, GPR55, GSDMB, GSK3B,
GSK3B-DT, GSTCD, GYPC, GYS1, H1-5, H2AC10P, H2AC12, H2AC13, H2AC15, H2AC16, H2AC17, H2AC20, H2AC25, H2AC4, H2AC6, H2AC7, H2AC8, H2BC10, H2BC12, H2BC13, H2BC15, H2BC16P, H2BC17, H2BC18, H2BC21,
H2BC26, H2BC4, H2BC7, H2BC8, H2BC9, H3C1, H3C11, H3C12, H3C4, H3C7, H4C1, H4C12, H4C13, H4C16, H4C3, H4C4, H4C5, H4C6, HDAC7, HECW2, HELZ2, HERC4, HEXIM1, HEXIM2, HILPDA,
HILPDA-AS1, HIP1, HIST1H3B, HIST1H3C, HLA-DMA, HLA-DMB, HMG20A, HMGB1, HMGXB4, HMSD, HNRNPA1, HOMER1, HORMAD2, HSP90AB1, HSPA4L, HSPD1, HSPE1, HSPE1-MOB4, HUWE1, HYAL3, IDE, IFIH1, IFT38, IGFLR1, IGHV3-63,
IKZF1, IKZF2, IKZF3, IL16, IL23R, IL27, IL32, IL4I1, IL6R-AS1, IL7R, ILF2, INO80C, INTS12, IRAG2, IRF5, ISG20, IST1, ITGA1, ITGA4, ITGAL, ITGB1, ITGB7, IVL, JPH4, JUN,
KBTBD6, KBTBD6-DT, KDM2A, KDM2B, KDM3A, KDM5A, KDM5C, KIF13A, KLHL5, KLKP1, KLLN, KMT5B, KREMEN2, KSR1, KYAT1, LACTB, LAMTOR4, LCN10, LCN15, LCOR, LDC1P, LGALS1, LIMD2, LINC00494, LINC00877,
LINC00881, LINC00926, LINC00964, LINC00973, LINC01152, LINC01348, LINC01353, LINC01366, LINC01435, LINC01572, LINC01629, LINC01775, LINC02028, LINC02090, LINC02174, LINC02328, LINC02392, LINC02579, LINC02611, LINC02642, LINC02739, LINC03062, LIPT1, LMNA, LMNB1,
LMNB1-DT, LNCATV, LNPEP, LOC100130357, LOC100507250, LOC101926907, LOC101928008, LOC105370777, LOC105371734, LOC105374971, LOC105375743, LOC105376314, LOC124900375, LOC124900414, LOC124903956, LOC124904631, LOC124904671, LOC392787, LOXL2-AS1, LOXL3, LRG1, LRIG1, LRP6, LRRC32, LRRC8A,
LRRCC1, LSM4, LSP1, LY86, LY9, LZIC, LZTFL1, MAK, MALAT1, MAML2, MAP1LC3B, MAP2K3, MAP4K2, MAPK14, MAPKAP1, MARF1, MCCC2, MCFD2, MCL1, MCM7, MDM2, MEF2C, Metazoa_SRP, METTL15, METTL21A,
MGAT1, MIR1245B, MIR155HG, MIR23A, MIR27A, MIR3142HG, MIR3143, MIR4273, MIR4425, MIR4437, MIR4493, MIR4674, MIR4710, MIR5091, MIR5194, MIR548AW, MIR5700, MIR6077, MIRLET7I, MMP9, MOB3A, MREG, MRPL1, MS4A1, MSC-AS1,
MSI2, MTF2, MTMR14, MTMR9, MUC12-AS1, MYCBP2, MYEOV, MYO1C, MYO1G, NAA80, NALT1, NANOS3, NAP1L1, NAV2, NBN, NCF2, NCOA3, NDE1, NDUFAF4, NDUFB7, NDUFS7, NEAT1, NEIL2, NEK6, NEK8,
NELFB, NFATC1, NFE2L2, NFKB1, NFKB2, NFKBIA, NFKBIB, NFKBID, NFKBIZ, NIBAN3, NINJ1, NMNAT1, NOL4L, NOTCH1, NR3C1, NRG2, NRG4, NSUN6, NTN1, NTRK1, NUP107, NUP188, OAS3, ODAD1, OGT,
ORMDL1, OTUD5, OXTR, PAFAH2, PALD1, PARP1, PARP2, PARP8, PASK, PATL2, PAXBP1, PBX2, PDE4A, PDE8A, PDZD2, PEAK1, PELO, PFN1, PHC3, PHF21A, PHF24, PHIP, PIGV, PIGX, PIK3C2B,
PKM, PLAU, PLD3, PLEK, PLEKHA2, PMS1, PNRC2, POFUT3, POLA2, POLD1, POLDIP3, POLI, POLR2E, POLR3H, PPAN, PPAN-P2RY11, PPCDC, PPFIBP2, PPP1CC, PPP5D1P, PRKCD, PRKCH, PRPF40B, PRR12, PSMA1,
PSMC3IP, PTEN, PTK2, PTPN6, QRICH1, RAB14, RAB20, RAB30, RAB4B, RABEP1, RAD52, RAI1, RALGDS, RAP2C, RAP2C-AS1, RAPGEF1, RARA, RASSF4, RBCK1, RBM17, RBM39, RC3H2, RCOR1, REL, REL-DT,
RELA, RELB, REPS1, REV3L, RFFL, RGS1, RGS20, RGS9, RHEX, RHOH, RILPL2, RIPOR2, RMI2, RMRP, RN7SL121P, RN7SL181P, RN7SL38P, RN7SL692P, RNA5SP493, RND1, RNF167, RNPS1, RNU1-119P, RNU11, RNU2-63P,
RNU4-1, RNU4-2, RNU4-38P, RNU4-75P, RNU4ATAC, RNU5B-4P, RNU5E-6P, RNU6-743P, RNU7-1, RNVU1-14, RNVU1-15, RNVU1-19, RNVU1-26, RNVU1-27, RNVU1-3, RNVU1-31, RNVU1-34, RNVU1-4, RNVU1-6, RPL10A, RPL11, RPL17P2, RPL31P29, RPL7P50, RPL9P24,
RPPH1, RPS10, RPS10-NUDT3, RPS15AP29, RPS2, RPS26, RPS26P59, RPS6, RPS6KA1, RRAD, RSF1, SBNO1, SBNO2, SC5D, SCARNA2, SEC14L1, SECISBP2, SELENOH, SEMA7A, SEPTIN2, SEPTIN9, SFT2D3, SGPP2, SH3GL1, SH3TC1,
SHF, SHQ1, SIPA1L1, SIRT1, SIRT2, SKIL, SLC12A2, SLC12A2-DT, SLC22A23, SLC25A11, SLC25A4, SLC25A46, SLC2A5, SLC35A4, SLC39A13, SLC66A2, SLC9A8, SMAP2, SMG5, SMG6, SMG9, SMIM36, SMPD1, SMPD4, SNAPC3,
SNORA78, SNORD13, SNX11, SNX8, SOD2, SORL1, SP100, SP140, SPATA4, SPRED1, SQSTM1, SRSF5, SRSF7, SS18, SSBP2, SSPN-AS1, SSTR5-AS1, SSX2IP, STAG3, STAG3L5P, STAR, STAT1, STK10, STRIP1, STX11,
SUN1, SYNGR2, SYT17, SYT9-AS1, SYTL3, TACC1, TAF6L, TAFAZZIN, TANK, TAPBP, TASL, TATDN3, TBL1X, TBL2, TCF7, TECR, TENT4B, TEPSIN, TESK2, TET3, TFAP4, TFEB, TG, TH2LCRR, THADA,
THAP9, THOC1, TIAL1, TICAM1, TLCD1, TLNRD1, TLR1, TMEM147-AS1, TMEM18, TMEM229B, TMEM237, TMEM243, TMEM248, TMEM277P, TMEM79, TMOD1, TMPO-AS1, TMSB10, TNC, TNF, TNFAIP3, TNFAIP8, TNFRSF10C, TNFRSF9, TNFSF14,
TNFSF4, TNIP1, TNIP2, TOB2, TOR1AIP1, TP53, TPD52L2, TRAF4, TRAJ47, TRAJ7, TRIM13, TRIM31, TRIM69, TRIP12, TRNAU1AP, TSC1, TSC22D1, TSGA10, TTC27, TTC39A, TTI2, TTLL4, TVP23A, TYW3, UBAC2,
UBALD2, UBB, UBC, UBE2B, UHRF1, UNKL, UPF2, USP3-AS1, USP32, USP49, USP53, USPL1, UTP3, UTP6, VPS37B, VRK1, VRTN, VTRNA1-3, WDR11, WDR11-DT, WNT1, WNT10A, WRAP53, WTAP, XPO6,
Y_RNA, ZBED11, ZBTB1, ZBTB25, ZBTB5, ZC3H12A, ZC3H12C, ZC3H6, ZC3H7B, ZCCHC7, ZEB1, ZFHX3-AS1, ZFP36L1, ZFYVE19, ZFYVE26, ZKSCAN2, ZMIZ1, ZNF185, ZNF221, ZNF295-AS1, ZNF3, ZNF335, ZNF417, ZNF491, ZNF529,
ZNF581, ZNF646, ZNF668, ZNF670, ZNF670-ZNF695, ZNF692, ZNF692-DT, ZNF737, ZNF767P, ZNF773, ZNF827, ZNRF1, ZPBP2, ZSCAN12, ZSCAN16-AS1, ZSWIM5

Factor: ZNF597 (zinc finger protein 597)
